Cell line expression cluster 17: Neuroblastoma - Neuronal signaling
Homo sapiens, Human Protein Atlas

Genes (400):
ACTL6B, ADAM22, ADAMTS9, ADCYAP1R1, AKT3, ALK, ANK2, ANKRD13B, AP3B2, APBA2, APBB1, APBB3, APC2, ARC, ARHGAP36, ARK2C, ARL10, ASPDH, ASPHD1, ASTN2, ATCAY, ATL1, ATP6V1G2, BEGAIN, BRSK1,
BRSK2, BSN, C11orf96, C14orf132, C1orf21, CACNA1B, CACNA2D3, CACNG7, CARMIL3, CARTPT, CAVIN4, CBX2, CCDC136, CCDC177, CCDC184, CCDC188, CCDC92B, CDH24, CELF3, CELF5, CELSR3, CEP44, CERKL, CHD7, CHGA,
CHRM1, CHRNA3, CHRNA7, CHRNB2, CHRNB4, CHST8, CLASP2, CLIP3, CLVS1, CLVS2, CNGB1, CNIH2, CNTFR, CNTN2, COL6A6, COLEC11, CPLX1, CRABP1, CRACD, CRMP1, CRTAC1, CRYGC, CTNNA2, CYRIA, DACT3,
DBH, DCHS1, DCLK2, DCX, DDX1, DISP2, DISP3, DLGAP3, DNAJB8, DNMT3A, DOC2B, DOK4, DPF1, DPP6, DPYSL4, DPYSL5, DRC5, DTNB, DUSP26, DUSP8, ECE2, EGR4, ELAVL2, ELAVL3, ELAVL4,
EML5, ENSG00000267173, ENSG00000286143, EVX2, FABP3, FAIM2, FAM131B, FAM131C, FAM163A, FAM171A2, FAM222A, FAM240C, FBLL1, FBXL16, FBXO24, FBXO8, FERD3L, FEV, FIMP1, FLRT1, FSD1, FXYD6, GABRB2, GABRB3, GAL,
GAL3ST3, GALNT16, GAP43, GARNL3, GDAP1L1, GFRA2, GFRA3, GJD2, GNAO1, GNG3, GNG4, GNG8, GPC2, GPR173, GPR179, GPR22, GPR50, GPRASP1, GPRASP2, GPRASP3, GPRIN1, GRIA4, GRID1, GRIN1, GSG1L,
HAND2, HCRT, HDX, HFM1, HIGD1C, HMX1, HOXD3, HOXD8, HPCAL4, HTR1E, HTR3B, ICA1, IGFBPL1, IGLON5, IGSF9B, INA, INSM2, ISL1, JPH4, KANTR, KCNAB1, KCNC1, KCNH4, KCNJ9, KCNK10,
KCNQ2, KCNT1, KIAA0408, KIAA1549, KIAA1958, KIF21A, KIF26A, KIF26B, KIF3C, KIF5A, KIF5C, KLF7, KLHL13, KLHL23, LHFPL4, LINGO2, LOC127903862, LOC128125816, LRRC24, LRRC4B, LRRN3, LRRTM2, LY6H, MAB21L1, MAGED4,
MAGEE2, MAGI3, MAP6, MAPK8IP1, MAPK8IP2, MARCHF11, MARCKSL1, MAST1, MEIS1, MEIS2, MEIS3, MEX3A, MLLT11, MSANTD3-TMEFF1, MTCL3, MYCN, MYT1, MYT1L, NACAD, NALF1, NANOS3, NAP1L3, NAP1L5, NAPB, NBAS,
NBEA, NCAM1, NDRG4, NEUROG2, NHLH2, NKX2-6, NMNAT2, NOVA2, NPAS4, NPY2R, NREP, NRSN1, NT5C1A, OPRM1, OR10AC1, PAK5, PARP6, PCDHA2, PCGF1, PDZD4, PGAP1, PGAP4, PHF21B, PHOX2A, PHOX2B,
PHYHIPL, PIANP, PIRT, PLCXD3, PLD5, PLPPR5, PNMA8C, POPDC2, PPP1R17, PPY, PRCD, PRRT2, PRRT4, PSD, PURG, PVALEF, PWWP3A, QRICH2, RAB3A, RAB3C, RAD51AP2, RADIL, RASL11B, RBFOX2, RBFOX3,
RBM20, RBMS3, RBMY1B, REC8, RGS5, RHOXF1P3, RIIAD1, RIMBP2, RIMS4, RIPPLY2, RNF112, RNF150, RNF157, RNF228, RPH3A, RPS6KL1, RTL1, RTL5, RTN1, RUNDC3A, SAMD14, SBK1, SCAMP5, SCAPER, SCN3B,
SCRT1, SCRT2, SEPTIN3, SERP2, SERTM2, SHC2, SHD, SHF, SHISA7, SLC10A4, SLC17A6, SLC18A1, SLC18A3, SLC22A17, SLC4A8, SLC68A1, SLC6A2, SLC7A14, SLC8A3, SMIM28, SMIM45, SNAP91, SNCB, SNN, SOX11,
SPATA22, SPATA31E1, SPEGNB, SPTBN4, SRRM3, SRRM4, ST8SIA2, STMN2, STMN3, STOX2, STX1B, SULT4A1, SV2C, SVOP, SYN2, SYP, SYT3, SYT9, TBC1D30, TBX20, TBX3, TCEAL5, TCEAL7, TENM4, TFAP2B,
TH, THSD7A, TLX2, TMEFF1, TMEM108, TMEM145, TMEM151B, TMEM169, TMEM179, TMEM196, TMEM237, TMEM35A, TMOD1, TMOD2, TMSB15A, TP53I11, TPBGL, TRIM46, TRIM64B, TRIM67, TRO, TSPAN18, TSSK2, TTBK1, TTC28,
TTC8, TTC9B, TUB, TUBA1A, TUBB2B, TUBB3, TWIST1, UNC13A, UNC5B, UNC5C, UNC79, WDR86, XKR5, XKR7, ZAR1, ZCCHC18, ZDHHC15, ZFHX2, ZFTA, ZKSCAN7, ZNF512, ZNF536, ZNF660, ZNF704, ZNF711
